# immune response-inhibiting cell surface receptor signaling pathway (GO:0002767)

Organism: Homo sapiens
Source: miEAA, GO Annotations indirect mature

microRNAs (39):
hsa-miR-10b-3p hsa-miR-1252-3p hsa-miR-138-1-3p hsa-miR-143-3p hsa-miR-146a-3p hsa-miR-148a-3p hsa-miR-148b-3p hsa-miR-152-3p hsa-miR-152-5p hsa-miR-190a-3p hsa-miR-29a-5p hsa-miR-301a-5p hsa-miR-301b-5p hsa-miR-3191-5p hsa-miR-329-3p hsa-miR-335-3p hsa-miR-362-3p hsa-miR-3662 hsa-miR-3685 hsa-miR-377-3p hsa-miR-384 hsa-miR-3920 hsa-miR-3921 hsa-miR-3941 hsa-miR-4653-5p
hsa-miR-4708-5p hsa-miR-4770 hsa-miR-4775 hsa-miR-4789-3p hsa-miR-4789-5p hsa-miR-5011-5p hsa-miR-5571-3p hsa-miR-5702 hsa-miR-603 hsa-miR-6088 hsa-miR-628-5p hsa-miR-7975 hsa-miR-8485 hsa-miR-937-5p
